GO term: hydroperoxy icosatetraenoate dehydratase activity
Species: Macaca mulatta
Database: Gene Ontology annotations
Description: A hydroperoxy icosatetraenoate = an oxoicosatetraenoate + H2O.
Identifier: GO:0106256
Parent terms: is a hydro-lyase activity
Aspect: molecular function
Evidence codes: IEA electronic annotation

Genes annotated directly: enables, IEA (5):
- CYP1A1 (cytochrome P450 family 1 subfamily A member 1)
- CYP1A2 (cytochrome P450 family 1 subfamily A member 2)
- CYP1D1 (cytochrome P450 family 1 subfamily D member 1)
- PTGIS (prostaglandin I2 synthase)
- TBXAS1 (thromboxane A synthase 1)
